# Irbesartan

Organism: Homo sapiens
Source: Enrichr library MAGMA Drugs and Diseases
Set type: genes mapped to variants associated with a trait
Resource: https://github.com/nybell/drugsets/tree/main/DATA/GENESETS

Genes (12):
ACE, AGT, AGTR1, APOB, APOE, CYP1A2, CYP2C9, CYP3A4, EDN1, JUN, SLC10A1, SLC2A4
